Organism: Homo sapiens
Source: Human Phenotype Ontology gene annotations

Genes with this phenotype in their diseases (58):
- CEP290 (centrosomal protein 290): Bardet-Biedl syndrome (ORPHA:110, frequent)
- BBS5 (Bardet-Biedl syndrome 5): Bardet-Biedl syndrome (ORPHA:110, frequent)
- NOBOX (NOBOX oogenesis homeobox): premature ovarian failure 5 (OMIM:611548, 5/12)
- LARS2 (leucyl-tRNA synthetase 2, mitochondrial): Perrault syndrome 4 (OMIM:615300, 2/11)
- CFAP418 (cilia and flagella associated protein 418): Bardet-Biedl syndrome (ORPHA:110, frequent)
- KISS1 (KiSS-1 metastasis suppressor): Normosmic congenital hypogonadotropic hypogonadism (ORPHA:432, frequent)
- TRIM32 (tripartite motif containing 32): Bardet-Biedl syndrome (ORPHA:110, frequent)
- CHD7 (chromodomain helicase DNA binding protein 7): Normosmic congenital hypogonadotropic hypogonadism (ORPHA:432, frequent)
- CEP19 (centrosomal protein 19): Bardet-Biedl syndrome (ORPHA:110, frequent)
- PROKR2 (prokineticin receptor 2): Normosmic congenital hypogonadotropic hypogonadism (ORPHA:432, frequent)
- BBS2 (Bardet-Biedl syndrome 2): Bardet-Biedl syndrome (ORPHA:110, frequent)
- EMX2 (empty spiracles homeobox 2): Normosmic congenital hypogonadotropic hypogonadism (ORPHA:432, frequent)
- LEPR (leptin receptor): Obesity due to leptin receptor gene deficiency (ORPHA:179494, very frequent)
- WDPCP (WD repeat containing planar cell polarity effector): Bardet-Biedl syndrome (ORPHA:110, frequent)
- SDCCAG8 (SHH signaling and ciliogenesis regulator SDCCAG8): Bardet-Biedl syndrome (ORPHA:110, frequent)
- NSMF (NMDA receptor synaptonuclear signaling and neuronal migration factor): Normosmic congenital hypogonadotropic hypogonadism (ORPHA:432, frequent)
- ALG9 (ALG9 alpha-1,2-mannosyltransferase): ALG9-CDG (ORPHA:79328, occasional)
- SCAPER (S-phase cyclin A associated protein in the ER): Bardet-Biedl syndrome (ORPHA:110, frequent)
- FGFR1 (fibroblast growth factor receptor 1): Normosmic congenital hypogonadotropic hypogonadism (ORPHA:432, frequent)
- BBS10 (Bardet-Biedl syndrome 10): Bardet-Biedl syndrome (ORPHA:110, frequent)
- GNRHR (gonadotropin releasing hormone receptor): Normosmic congenital hypogonadotropic hypogonadism (ORPHA:432, frequent)
- DUSP6 (dual specificity phosphatase 6): Normosmic congenital hypogonadotropic hypogonadism (ORPHA:432, frequent)
- BBS9 (Bardet-Biedl syndrome 9): Bardet-Biedl syndrome (ORPHA:110, frequent)
- BBS4 (Bardet-Biedl syndrome 4): Bardet-Biedl syndrome (ORPHA:110, frequent)
- PROK2 (prokineticin 2): Normosmic congenital hypogonadotropic hypogonadism (ORPHA:432, frequent)
- SCLT1 (sodium channel and clathrin linker 1): Bardet-Biedl syndrome (ORPHA:110, frequent)
- FGF17 (fibroblast growth factor 17): Normosmic congenital hypogonadotropic hypogonadism (ORPHA:432, frequent)
- SPRY4 (sprouty RTK signaling antagonist 4): Normosmic congenital hypogonadotropic hypogonadism (ORPHA:432, frequent)
- LZTFL1 (leucine zipper transcription factor like 1): Bardet-Biedl syndrome (ORPHA:110, frequent)
- BBS7 (Bardet-Biedl syndrome 7): Bardet-Biedl syndrome (ORPHA:110, frequent)
- MKKS (MKKS centrosomal shuttling protein): Bardet-Biedl syndrome (ORPHA:110, frequent)
- NPHP1 (nephrocystin 1): Bardet-Biedl syndrome (ORPHA:110, frequent)
- BBS1 (Bardet-Biedl syndrome 1): Bardet-Biedl syndrome (ORPHA:110, frequent)
- PTPN11 (protein tyrosine phosphatase non-receptor type 11): LEOPARD syndrome 1 (OMIM:151100)
- ZPR1 (ZPR1 zinc finger): growth restriction, hypoplastic kidneys, alopecia, and distinctive facies (OMIM:619321, 2/3)
- ARL6 (ARF like GTPase 6): Bardet-Biedl syndrome (ORPHA:110, frequent)
- IFT74 (intraflagellar transport 74): Bardet-Biedl syndrome (ORPHA:110, frequent)
- NHLH2 (nescient helix-loop-helix 2): Normosmic congenital hypogonadotropic hypogonadism (ORPHA:432, frequent)
- BBS12 (Bardet-Biedl syndrome 12): Bardet-Biedl syndrome (ORPHA:110, frequent)
- TACR3 (tachykinin receptor 3): Normosmic congenital hypogonadotropic hypogonadism (ORPHA:432, frequent)
- SPIDR (scaffold protein involved in DNA repair): ovarian dysgenesis 9 (OMIM:619665, 3/3)
- LEP (leptin): Obesity due to congenital leptin deficiency (ORPHA:66628, very frequent)
- HFM1 (helicase for meiosis 1): premature ovarian failure 9 (OMIM:615724, 3/3)
- C14orf39 (chromosome 14 open reading frame 39): premature ovarian failure 18 (OMIM:619203, 1/1)
- TTC8 (tetratricopeptide repeat domain 8): Bardet-Biedl syndrome (ORPHA:110, frequent)
- HS6ST1 (heparan sulfate 6-O-sulfotransferase 1): Normosmic congenital hypogonadotropic hypogonadism (ORPHA:432, frequent)
- ZSWIM7 (zinc finger SWIM-type containing 7): ovarian dysgenesis 10 (OMIM:619834, 1/2)
- MKS1 (MKS transition zone complex subunit 1): Bardet-Biedl syndrome (ORPHA:110, frequent)
- KISS1R (KISS1 receptor): Normosmic congenital hypogonadotropic hypogonadism (ORPHA:432, frequent)
- BBIP1 (BBSome interacting protein 1): Bardet-Biedl syndrome (ORPHA:110, frequent)
- IFT172 (intraflagellar transport 172): Bardet-Biedl syndrome (ORPHA:110, frequent)
- NDNF (neuron derived neurotrophic factor): hypogonadotropic hypogonadism 25 with anosmia (OMIM:618841, 1/1)
- GNRH1 (gonadotropin releasing hormone 1): Normosmic congenital hypogonadotropic hypogonadism (ORPHA:432, frequent); hypogonadotropic hypogonadism 12 with or without anosmia (OMIM:614841)
- WDR11 (WD repeat domain 11): Normosmic congenital hypogonadotropic hypogonadism (ORPHA:432, frequent)
- FGF8 (fibroblast growth factor 8): Normosmic congenital hypogonadotropic hypogonadism (ORPHA:432, frequent)
- IFT27 (intraflagellar transport 27): Bardet-Biedl syndrome (ORPHA:110, frequent)
- MCM8 (minichromosome maintenance 8 homologous recombination repair factor): premature ovarian failure 10 (OMIM:612885)
- TAC3 (tachykinin precursor 3): Normosmic congenital hypogonadotropic hypogonadism (ORPHA:432, frequent)

Further genes annotated to more specific terms (38):
- BMP15 (bone morphogenetic protein 15)
- BNC1 (basonuclin zinc finger protein 1)
- CLPP (caseinolytic mitochondrial matrix peptidase proteolytic subunit)
- CPLX1 (complexin 1)
- CTBP1 (C-terminal binding protein 1)
- DAP3 (death associated protein 3)
- DCAF17 (DDB1 and CUL4 associated factor 17)
- DHH (desert hedgehog signaling molecule)
- DHX37 (DEAH-box helicase 37)
- ERAL1 (Era like 12S mitochondrial rRNA chaperone 1)
- FIGLA (folliculogenesis specific bHLH transcription factor)
- FOXL2 (forkhead box L2)
- FSHR (follicle stimulating hormone receptor)
- GATA4 (GATA binding protein 4)
- HARS2 (histidyl-tRNA synthetase 2, mitochondrial)
- LETM1 (leucine zipper and EF-hand containing transmembrane protein 1)
- MAP3K1 (mitogen-activated protein kinase kinase kinase 1)
- MRPS22 (mitochondrial ribosomal protein S22)
- MSH4 (mutS homolog 4)
- NELFA (negative elongation factor complex member A)
- NR0B1 (nuclear receptor subfamily 0 group B member 1)
- NR5A1 (nuclear receptor subfamily 5 group A member 1)
- NSD2 (nuclear receptor binding SET domain protein 2)
- NUP107 (nucleoporin 107)
- PAX6 (paired box 6)
- PIGG (phosphatidylinositol glycan anchor biosynthesis class G (EMM blood group))
- POLR3H (RNA polymerase III subunit H)
- PPP1R12A (protein phosphatase 1 regulatory subunit 12A)
- PSMC3IP (PSMC3 interacting protein)
- SETBP1 (SET binding protein 1)
- SOX9 (SRY-box transcription factor 9)
- SRY (sex determining region Y)
- STAG3 (STAG3 cohesin complex component)
- TP63 (tumor protein p63)
- VAMP7 (vesicle associated membrane protein 7)
- WT1 (WT1 transcription factor)
- WWOX (WW domain containing oxidoreductase)
- ZFPM2 (zinc finger protein, FOG family member 2)

Phenotype: Hypoplasia of the ovary
Developmental hypoplasia of the ovary.
Identifier: HP:0008724
Synonyms: Hypoplastic ovary; Underdeveloped ovary
Parent terms: is a Aplasia/Hypoplasia of the ovary
Child terms with annotated genes: Streak ovary (41)
